RNA-directed DNA polymerase activity
Candida tropicalis MYA-3404, Gene Ontology annotations

Catalysis of the reaction: a 2'-deoxyribonucleoside 5'-triphosphate + DNA(n) = diphosphate + DNA(n+1); RNA-template-directed extension of the 3'-end of a DNA strand by one deoxynucleotide at a time.

Identifier: GO:0003964
Parent terms: is a DNA polymerase activity
Child terms with annotated genes: telomerase activity (2)
Aspect: molecular function
Evidence codes: IEA electronic annotation

Genes annotated directly (3):
- CTRG_02363 (uncharacterized protein): enables, IEA
- CTRG_05088 (uncharacterized protein): enables, IEA
- TERT (Tertp): enables, IEA

Further genes annotated to more specific terms (1):
EST3
